Organism: Macaca mulatta
Source: Gene Ontology annotations
Aspect: biological process
Evidence codes: IEA electronic annotation

Genes annotated directly (1):
- ACE (angiotensin I converting enzyme): involved in, IEA

GO term: cell proliferation in bone marrow
The multiplication or reproduction of cells, resulting in the expansion of a cell population in the bone marrow.
Identifier: GO:0071838
Synonyms: bone marrow cell proliferation
Parent terms: is a cell population proliferation
